Top 500 down genes for SARS-CoV-2 infection in Rhesus macaques at Group 1 dose in Bronchoalveolar Lavage at 10 DPI from GSE156701
Homo sapiens, Enrichr library COVID-19 Related Gene Sets 2021

Study: GSE156701
Set type: gene sets from coronavirus studies: infection signatures, host interactors and screen hits
Resource: https://maayanlab.cloud/covid19/

Genes (440):
TOP1, ZGLP1, TRIM44, HOXB7, PTPRT, ARL6IP4, TCAP, RAB13, SIM2, TRAPPC5, BOD1L1, RETN, SPDYC, RBM34, POLR2F, TRA2A, CLK1, CDK11A, TPT1, CHRNE, PEX16, MAGIX, PNLDC1, GCHFR, TOMM7,
GCSAML, CYYR1, RPL22, CRYBG3, CCR6, INO80C, HYPK, CHCHD2, SNRPD2, CCDC59, TARP, PFDN2, RNMT, CD1E, CGNL1, ZNF605, RPS27A, CLEC4E, CFAP99, PLEKHH2, CDK3, ELL3, DDIT3, RTN3, CFAP144,
NDP, ZFC3H1, TRMT6, AK9, CDC42EP3, EXOSC5, RPA3, ANKRD55, RPLP1, PTGDS, FNBP4, HSPE1, MS4A1, ALDH3B2, RPS17, SRCIN1, GOLGA7B, GYPC, HSF5, ANKRD18A, PDGFA, DNAH9, FCAMR, B3GNT5, FOLR3,
NME3, STAC, MPHOSPH8, OR2A5, MCF2L2, FCRL1, LTB4R, CELF6, RSBN1L, PIN4, UQCR10, CLEC17A, SMC6, KLRB1, KIF1A, DNASE1L2, TMEM121, TNFRSF13B, LSM7, LTB, BIRC7, ARHGEF38, IRS2, DPM3, KPNB1,
DNAH11, CNTRL, FABP4, UQCRQ, LUC7L3, SREK1, RPP25L, CEP290, BLK, LSM6, RSRC2, CMTM2, IL7R, LENG1, TIPE2, NUDT22, NAA16, TMC5, CHD1, AMIGO2, AIG1, TCF7L2, C1RL, KIF21A, CEP164,
CLDN3, SREK1IP1, ACTN3, MRPL51, NDUFB1, IGIP, PDCD7, RNF113A, PNKP, SNX20, VPS13C, CD164L2, FCER1A, HPD, FMR1, ARGLU1, RGS13, ANP32A, DRC12, GPATCH2, GNB3, NCR3, IFI27L2, KLRG1, ITPKB,
PRSS21, CISH, DRC11, GCA, TNN, EDN1, UBE2QL1, PPM1N, CACNB4, TRH, CARD16, BAZ2B, FCRL6, DDRGK1, CACNA1D, MORN3, UBN2, ZNF292, LIN7B, NAALAD2, FILIP1, GADD45GIP1, TCL1A, FFAR4, GEN1,
CREBRF, BDP1, ULBP1, NDUFA7, POLR1D, ZBTB4, TMEM120A, JMJD1C, ZNF354B, HPGDS, ALMS1, DTX3L, GATA2, ANKRD26, B4GALNT1, RPL19, RPS23, SOCS2, FFAR2, SCAND1, PNN, CD79B, OXER1, LUC7L, CDCA7L,
UBL5, TRHDE, RIIAD1, ENPP1, PTGS1, HOXB6, KCNJ2, ZNF862, CLEC6A, CD200, HORMAD1, TEX9, PFDN5, CCDC88B, ALOX5AP, TPRN, FZD8, RTF1, LTA, PHIP, MBLAC1, PIM2, PILRB, CLEC4A, SLC25A30,
ZMAT1, WFIKKN1, MCM7, RPS15, SP110, SDHAF1, RSF1, COX7A1, SRRM2, ZC3H13, CHORDC1, VPREB3, RAB41, RYR1, CDR1, CIB3, GCC2, MC3R, AKAP9, ABCA5, VMO1, TMC1, SON, IGF1, ARL13B,
SLC29A1, RNASEH2C, PRDX5, CCDC39, PAK3, PET100, DNLZ, SCGB2A1, BTNL9, FAM9C, ENO2, CHD6, TNNI2, PAXBP1, SETD1B, FAM151A, AMOTL1, RPS7, GTF2H5, UPF2, TPGS1, FRMD4A, NSRP1, MNS1, PRP4K,
CHRNA10, MRPL52, TCEAL2, MRPL1, SERPINI2, STMND1, SWT1, PLCXD1, RIMBP2, MMP10, GPAM, EPC1, CD1B, RPL29, BFSP2, USHBP1, IL17D, TAF4, NDUFC1, SASH1, CCDC125, COX17, ADAM23, SNRNP27, FIS1,
CSNK2A2, ZC3H6, RNPC3, MAB21L1, PTMA, ACIN1, HIGD2A, PPIG, FMO2, CAPN12, HTR4, PSD, FHL1, MTG2, CELF3, LY86, TRAT1, MPC2, CD22, ALDOC, LARP7, PGM5, CLEC4D, FAM174B, INTU,
YTHDC1, GRIP2, PRPF38B, ANK1, HBEGF, CISD3, SEC62, AWAT2, GPD1, BATF3, MTHFS, SSNA1, RPL35, ATXN1, IFT74, CHD7, UPF3A, MICAL3, ZNF683, CCDC154, TRMT112, ZBED5, PLEKHG4B, MAPK10, FCRL2,
LAIR2, SEMA3D, SPSB2, ESF1, CDK12, MYBPH, SYCP2, THUMPD2, CCL17, ANKRD11, FCER2, CPT1B, WDR3, NKAP, CCDC12, CFAP210, TAF1D, LTA4H, TCF23, PLEKHA4, RBBP6, HMGN5, ACE2, USE1, TNK2,
CHCHD1, GMFG, SPIB, NDUFA2, SCGB1D4, AKT3, EXOC3L4, ETAA1, FAM133B, CHCHD5, RBP4, CAPN11, MT1F, TEP1, PPFIA4, CMIP, JPH3, BEX2, PNISR, BMS1, CCDC122, CTU1, OXT, PRSS12, RPL37A,
SAG, ERAP2, SNRPF, RBM25, ARHGEF28, GPR162, LRRIQ1, TP53I13, HOXB4, MAPK8IP2, CENPV, LST1, RPL6, TNFRSF25, CD19, CCL15, EAF1, GPR82, AR, ENTREP1, UPF3B, AIM2, NDUFC2, ITPA, USP7,
DYNLRB1, CBLN4, INHBA, WDR64, SVIL, SERF2, MAPKAPK2, CPA3, KRR1, APOC2, MRPS21, NOL7, EIF5B, RHOXF2B, TMEM91
